Organism: Homo sapiens
Source: DGIdb

Targets (5):
- BRD2 (bromodomain containing 2): inhibitor; GuideToPharmacology
- BRD3 (bromodomain containing 3): inhibitor; GuideToPharmacology
- BRD4 (bromodomain containing 4): inhibitor; GuideToPharmacology
- BRDT (bromodomain testis associated): inhibitor; GuideToPharmacology
- PLK1 (polo like kinase 1): inhibitor; GuideToPharmacology

Compound: WNY0824
